Organism: Rattus norvegicus
Source: miEAA, GO Annotations indirect mature

microRNAs (1):
- rno-miR-29b-3p

microRNA set: proteoglycan binding (GO:0043394)
